Gene list: Positive Regulation of Proteolysis (GO:0045862)
Species: Homo sapiens
Database: Enrichr library GO Biological Process 2026
Set type: genes annotated to a Gene Ontology biological process
Resource: http://www.geneontology.org/

Genes (43):
ADAM8, ADAM9, ADRA2A, ANGPTL8, APOE, APP, ASPH, ASTL, AURKAIP1, BAD, BAG2, BAK1, CAPN3, CASP8, CCBE1, CLN6, CYFIP2, FADD, FGFR4, FURIN, HDAC2, IFNG, IL1B, IST1, NKD2,
NLRC4, NRDC, OGT, PACSIN3, PERP, PRSS22, RCN3, RHBDD1, SH3D19, SNX33, SNX9, STUB1, TBC1D10A, TNF, TNFRSF1B, TNP1, TNP2, TRIM32
